protein targeting to mitochondrion (GO:0006626)
Caenorhabditis elegans, WormEnrichr library GO Biological Process AutoRIF

Set type: genes linked to the term through PubMed papers that mention both

Genes (90):
aak-2, abtm-1, acdh-12, atfs-1, bec-1, ced-13, ced-4, ced-9, ceh-18, ceh-23, cep-1, coel-1, cox-5B, crh-1, crtc-1, cyc-1, daf-12, daf-16, daf-18, daf-2, dlk-1, dyn-1, eat-2, egl-19, flp-2,
ftn-1, fzo-1, gas-1, gcn-2, glb-26, gst-14, hif-1, hmgs-1, hsf-1, icl-1, isp-1, jun-1, K07C5.2, klp-6, lgg-1, lgg-2, lig-4, lin-35, mai-1, mai-2, mcu-1, mec-17, mev-1, mif-3, miro-1,
misc-1, mtcu-1, mtcu-2, mttu-1, nduf-2.2, nduf-7, nhr-27, nhr-49, nuaf-1, nuaf-3, nuo-1, nuo-6, pcca-1, pccb-1, pdr-1, pha-4, pmk-3, prdx-3, rab-5, rab-7, rad-8, rrf-1, rsks-1, sek-3, sid-1,
sir-2.1, skn-1, slc-25A37, slcf-1, slcr-46.3, sod-3, sod-5, trak-1, txl-1, ucr-11, ulp-4, unc-116, unc-52, unc-97, Y82E9BR.3
